# PMC4404138-pone.0124462.s002.xlsx-Sheet1-Genes Affected In The MHC-CELF Mild Line MHC-CELF -574 CEBPD

Organism: Homo sapiens
Source: Enrichr library Rummagene transcription factors
Set type: gene sets mined from supplementary tables of open-access papers
Resource: https://rummagene.com/

Genes (55):
- ABHD1 (abhydrolase domain containing 1)
- ABRA (actin binding Rho activating protein)
- ACTA1 (actin alpha 1, skeletal muscle)
- ANO10 (anoctamin 10)
- ATF3 (activating transcription factor 3)
- CCN2 (cellular communication network factor 2)
- CEP70 (centrosomal protein 70)
- CES3 (carboxylesterase 3)
- COL8A1 (collagen type VIII alpha 1 chain)
- CORIN (corin, serine peptidase)
- CRIP2 (cysteine rich protein 2)
- DKK3 (dickkopf Wnt signaling pathway inhibitor 3)
- DUSP26 (dual specificity phosphatase 26)
- EGR1 (early growth response 1)
- FBP2 (fructose-bisphosphatase 2)
- FHL2 (four and a half LIM domains 2)
- FOS (Fos proto-oncogene, AP-1 transcription factor subunit)
- GDF15 (growth differentiation factor 15)
- HAMP (hepcidin antimicrobial peptide)
- HOPX (HOP homeobox)
- ID1 (inhibitor of DNA binding 1)
- IFT81 (intraflagellar transport 81)
- KCNV2 (potassium voltage-gated channel modifier subfamily V member 2)
- LAMB3 (laminin subunit beta 3)
- LRTM1 (leucine rich repeat transmembrane protein 1)
- MLANA (melan-A)
- MOV10L1 (Mov10 like RNA helicase 1)
- MYBPHL (myosin binding protein H like)
- MYH7 (myosin heavy chain 7)
- MYL1 (myosin light chain 1)
- MYL7 (myosin light chain 7)
- MYOM2 (myomesin 2)
- NMRK2 (nicotinamide riboside kinase 2)
- NPPB (natriuretic peptide B)
- NUAK1 (NUAK family kinase 1)
- PDLIM1 (PDZ and LIM domain 1)
- PHLDA1 (pleckstrin homology like domain family A member 1)
- PLN (phospholamban)
- PPIL1 (peptidylprolyl isomerase like 1)
- PPP1R1A (protein phosphatase 1 regulatory inhibitor subunit 1A)
- RBFOX1 (RNA binding fox-1 homolog 1)
- RCAN1 (regulator of calcineurin 1)
- RYR2 (ryanodine receptor 2)
- SCGB1C1 (secretoglobin family 1C member 1)
- SCGB1C2 (secretoglobin family 1C member 2)
- SLC22A1 (solute carrier family 22 member 1)
- SLN (sarcolipin)
- SPSB4 (splA/ryanodine receptor domain and SOCS box containing 4)
- SUN3 (Sad1 and UNC84 domain containing 3)
- SYNPO2L (synaptopodin 2 like)
- TNFRSF12A (TNF receptor superfamily member 12A)
- TNNT1 (troponin T1, slow skeletal type)
- TTLL1 (TTL family tubulin polyglutamylase complex subunit L1)
- WHRN (whirlin)
- XIRP2 (xin actin binding repeat containing 2)

Study: PMC4404138
